Organism: Homo sapiens
Source: Harmonizome dataset DisGeNET Gene-Disease Associations
Set type: disease
Association: gene-disease associations curated from genetic association studies
Measurement: genetic association by data aggregation from genome-wide association and other genetic association studies

Genes (24):
- CDCA8 (cell division cycle associated 8)
- DNAJC17 (DnaJ heat shock protein family (Hsp40) member C17)
- DUOX1 (dual oxidase 1)
- DYRK1A (dual specificity tyrosine phosphorylation regulated kinase 1A)
- FOXE1 (forkhead box E1)
- GLI3 (GLI family zinc finger 3)
- GLIS3 (GLIS family zinc finger 3)
- HLA-A (major histocompatibility complex, class I, A)
- ISL1 (ISL LIM homeobox 1)
- JAG1 (jagged canonical Notch ligand 1)
- NKX2-1 (NK2 homeobox 1)
- NKX2-5 (NK2 homeobox 5)
- NTN1 (netrin 1)
- PAX8 (paired box 8)
- SLC26A4 (solute carrier family 26 member 4)
- SLC5A5 (solute carrier family 5 member 5)
- TAFAZZIN (tafazzin, phospholipid-lysophospholipid transacylase)
- THRB (thyroid hormone receptor beta)
- TSHB (thyroid stimulating hormone subunit beta)
- TSHR (thyroid stimulating hormone receptor)
- TTF1 (transcription termination factor 1)
- TTF2 (transcription termination factor 2)
- TUBB1 (tubulin beta 1 class VI)
- WWTR1 (WW domain containing transcription regulator 1)

Gene list: Thyroid Dysgenesis
Link: https://www.disgenet.org/browser/0/1/0/C1563716
